MYCN (MYCN proto-oncogene, bHLH transcription factor)
Homo sapiens, ChEA3 tissue library, pancreas

Content: genes co-expressed with the factor in samples of this tissue

Co-expressed genes (300):
SMIM10L2A, SOX11, HTR1E, MEX3A, COL4A5, HEPH, ADAMTS16, IGDCC3, SMIM10L2B, PCDHGB4, NINL, LAMA1, ARID3A, FOXA1, IGF2BP1, COL4A6, LYPD6, SLC2A3, KDM5B, VANGL2, HIC2, FGFR2, PRSS35, PCDHB2, RP11-344E13.1,
CADM4, SCUBE3, CDX2, LRRN1, CTNND2, SBK1, ACVR2B, MFAP2, DIPK2A, FBN3, AC104131.1, FRAS1, AASS, CUX2, GYG2, CLDN6, LYPD6B, RP11-350D17.3, SLC30A10, TGIF2, BRSK1, GAL3ST3, CCDC8, NLGN4X, SPMIP5,
IGDCC4, GATA6, MYH10, SSC4D, PURG, GLDC, RCOR2, CLDN19, PRTG, ANOS1, TRIM24, AMOT, KDM6A, CPN1, LIN28A, COL26A1, CD276, MARCKSL1, ACSS3, LLGL1, CBX2, FAM131B, FZD7, SP8, TUBB2B,
NNAT, CDH2, SINHCAF, ARID3B, QPRT, ADAMTS19, LIN28B, VWCE, DNMT3A, SMTNL2, MACROH2A2, POU3F4, TET1, PTPRG, TLN2, FREM2, NIPSNAP1, GTF2IP4, SALL1, DUSP9, ADCY8, PAPSS1, C2CD4C, FIGNL2, MAGED4B,
NREP, RNASEH1P1, PLCD1, PLEKHA8, GABRA2, CRB2, MTTP, GUCA1A, SPSB4, GABRB1, CPXM1, GPC2, LRP2, TEAD2, ZMYM3, RAB11FIP4, SLC7A3, APOE, ADGRL2, KLHDC8B, NR6A1, FAM171A2, SSBP3, DPY19L3, F2,
IGSF3, DCX, CNTNAP2, SELENOP, ADAMTS7, C2orf72, LRRC4B, DBN1, CTD-2005D20.1, IGLON5, PBX2, DCAF12L2, PITX2, PTPRD, WASF3, MRS2, MEGF10, SALL4, CRACD, MSI1, DPYSL4, TMEM178A, FSTL1, APELA, MYCL,
SMO, TRIM71, PLD3, TSPAN6, ST6GALNAC3, RNASEH1P2, GPC6, SLC2A14, ADGRL3, WSB1, PABPC4L, PRR5-ARHGAP8, BMF, EPHA6, TMEM98, EMID1, GREB1, LAMB1, PCDHA10, OLFML3, APOA1, TYRO3, ISX, SFRP5, DPYSL5,
VTN, FZD5, TTYH1, EFS, URAD, RHOU, MAGED1, RBFOX2, ZNF532, ZBTB39, SOX1, GPRIN2, EFNB2, MMP15, ENC1, LRRN2, ELAPOR2, SDK2, ZNF738, KEL, ZC4H2, IPO5P1, CELSR2, IDH1, EXOC7,
ROR2, LRRC7, NYNRIN, PKP2, GFRA3, AUTS2, KCND2, PBX1, PXDN, YPEL4, MVB12B, GPRC5C, CECR2, SERTM2, ZCCHC12, ART5, TMSB15A, PCDHB5, SERPINA11, PRSS12, BAMBI, CTPS2, CKAP4, CAMK2D, B3GALT1,
AMHR2, PLA2G12B, ITM2C, PLPPR3, PPFIBP2, SERPINF2, SLC7A7, FBLN1, IP6K2, TCF3, KDM1A, MSANTD3-TMEFF1, TMEFF1, GATA4, N4BP2, OTX2, PHOX2A, PTN, CDH6, ZFP42, SEMA6A, TAC3, JPH3, RTL9, FILIP1L,
TMEM35A, CEBPA, FZD4, MDK, MARCKS, TCAF1, PLCG1, CD24, AKR1D1, SULT1C4, ANKRD1, ZNF286A, CAMSAP3, CYP4X1, TMTC4, SLC32A1, GPC3, PRDM16, MEX3B, LRP6, CTD-2054N24.1, SEMA5B, RP11-468N14.6, CGN, AGO1,
PCDH15, NXPH2, MEP1A, PRKAB2, EFNB3, PLEKHG4B, HNRNPA0, CSRP2, COL4A2, UGT3A2, SOX4, RBM46, NRXN3, CER1, LHFPL1, PTPN5, SYTL5, RAD1P2, RBM15B, LYPD1, TBC1D16, MEST, TTC6, AC090774.2, KIT
